Organism: Homo sapiens
Source: Enrichr library TargetScan microRNA 2017
Set type: predicted targets of a microRNA
Resource: http://www.targetscan.org/

Genes (487):
TOM1L2, TTBK1, GNPTG, REXO1, ANKRD54, RRM2, PARVG, TTC39C, PRY, HOXB9, GNAO1, ZNF843, SEPTIN5, PLLP, CSF1, PMM2, HAP1, PXDN, ELFN2, OSGIN1, STAT5B, FOXD4L4, HTT, OTULIN, DPYSL2,
NCKIPSD, DNAJA3, ZNF783, WDHD1, PRY2, ZNF865, PRDM16, SMIM24, CRTC1, CCL26, KLHDC10, CDIP1, SLC7A8, ZDHHC22, FBXL16, EXTL1, H3-3B, SH3PXD2B, INPP5E, DPEP1, WDR45B, SOX21, ATG9A, SLC25A4, PLXNA1,
CCNYL1, USP2, GAPT, GINS3, DPP6, ALS2CL, SDHC, SETBP1, ISLR2, GGT6, SCRT2, LRRC59, GPRIN1, FOXP4, ADAM11, ICA1L, UNKL, TMEM105, ZC3H12D, POLR2L, CDC16, RGPD3, SELP, SZT2, RHPN1,
SUSD6, MON1B, FOXD4L3, SACM1L, SLC22A23, MAEA, CLYBL, GM2A, POFUT2, TBR1, MICAL3, C1QL4, LINC02693, FYTTD1, BCL11B, SAMD12, PILRB, RASL10B, RPRM, MAGI3, PRRT2, MBP, PTMA, CCDC74B, DGKQ,
KIF21B, ERAP1, IFNLR1, FOXD4, COX19, TMEM163, RFXAP, CAMK2N2, THEM4, PLXNA4, TFCP2L1, KRTAP12-2, FAM53C, RALGPS1, ST3GAL2, TADA2B, CYTH2, EXOSC6, IER5, ITPK1, SGMS1, NRARP, C19orf12, FAN1, NKX6-2,
ZFP41, TPRG1L, SIX2, UMPS, HAUS5, LINC02875, METTL6, GGCX, KCNQ2, EN1, MBD3, SIK2, ATP2B2, PHLDA1, AQP1, ZNF276, ZFAT, NACC2, TNRC6C, EP400, JRK, FAAP20, ZFAND3, RGPD8, CCNJL,
TIMM44, UBALD1, CD99L2, IGF1R, PRSS22, FOXL2NB, RELL1, TMC8, NAA25, LINC02908, TTC14, VASP, ACVR1C, GRINA, CXCL12, RUNX1T1, BLOC1S1, MELTF, HEG1, TRARG1, VAX1, CD8A, ZFTA, KCNN3, MRPL23,
DNAJC30, NANOS2, TENM4, BTG1, RGPD5, ADPRHL1, MAMLD1, RPTOR, SLC25A25, SLC66A3, KRT80, FOXD4L6, GP1BB, FAM43B, BARX1, TBC1D22A, KIAA1549, MYORG, ELOF1, TRIM54, MOB2, CACNG4, APOL4, TNK2, DPY19L3,
PLIN1, ITGB4, MIR1915HG, ZBTB7A, GRIN2D, FBXL19, MACROD1, KCNJ15, DRC8, FIBCD1, DTX1, BTBD19, HOXB13, TPCN2, AK3, XYLT1, KCNN1, PTPN5, NTN1, MYO1E, FOXD4L5, PRKAR1B, ATOH8, TP73, MAF,
IQCE, IGF2BP2, GPSM1, COL7A1, YJU2B, LMNB2, USP19, CMIP, HOXD13, NLGN3, ETV5, MISP, SPTLC3, TMEM44, OTX1, WNT5A, ADAMTS17, KIAA1671, HAPLN2, TMEM109, PRKCA, TTYH3, ABL1, ENGASE, MPRIP,
CILP2, ECM1, CNIH2, ARB2A, FAM124A, MUC17, TLE3, MAX, C1orf21, GPR107, DLX1, PRIMA1, MSI1, EI24, GRAMD4, CSDC2, FBRSL1, RCN1, UST, GALNT9, SLC35B4, GNA12, ZNF488, FLCN, BICRAL,
SYN3, PRKRIP1, SRCIN1, IQSEC3, RAX, TRIP10, NKX2-5, C11orf96, RTL3, FAIM2, RGPD4, ARHGEF18, CACNG7, LAMP5, TRAF6, CASZ1, GINS4, BMP7, RAPGEFL1, CIAO3, ZBED4, GCC2, SLC43A2, KCTD15, FAM163A,
BCR, PLVAP, TRIM41, MPPED2, SLC27A4, RBM33, RTN2, GFRA2, SAMD9L, UROC1, TSKU, BTBD2, MAP3K14, SOX12, ATCAY, KLLN, IRGQ, TMEM127, CALN1, RASSF2, SHB, LARP1, TNNI1, PRRC2B, PREX1,
MAPK9, USP36, THRA, MCF2L, ADCY9, TRIM25, FJX1, ZNF786, L3MBTL2, ZNF497, TICRR, AP3M2, C10orf55, LMTK1, CHD6, METTL8, GMEB2, CAPNS1, TMEM25, MMP25, SLC22A20P, LASP1, PIK3R2, CXCL16, ZNF747,
HAPLN4, KCNE1, TMBIM6, FGFRL1, PCSK1, XXYLT1, EML3, UGGT1, PGCKA1, UBE2D4, ZNF213, HOXA7, INSIG1, IKBKG, ZBTB4, FCHO1, CYP26B1, CSAD, KAAG1, DIRAS1, CAMKK1, LYL1, CDS2, SOX11, SIX6,
KCNK10, ARHGEF9, KIF1B, PXN, NFE2L1, TRIM29, CANT1, COMP, THAP3, TJAP1, PALM, MAPKBP1, DRC3, JPH2, GAB2, SPRN, TECPR2, NAA40, BAZ2A, WWP2, MYO1A, RAB20, ZNF770, CENPO, CLCC1,
TAF8, SKI, DPYSL5, SERPINA1, FLVCR1, FUS, FAM78A, VKORC1, MOBP, KRTAP12-1, HIC2, RANBP3, SYNGR3, SLC8A3, BRSK2, CELF2, RPL27A, CENPBD1P, PHF13, C4orf36, STRN4, N4BP1, FBXL18, STK32C, YPEL5,
SLC29A4, SOX4, NACC1, SYCE1L, KDELR2, SHANK3, CYS1, CCDC71L, TTPAL, ETV6, UBE2O, CFLAR, ABCD3, GET1, PARD6G, PACSIN2, CYCSP5, CCND1, PHETA2, TOR4A, TET3, FOXI2, MAU2, SLC17A9, GPC1,
ATG2B, SYT7, NCLN, CARD9, PAK6-AS1, POLDIP3, ACAP3, TMEM161A, TGM7, CUL1, SCUBE1, GP5, BAHD1, CYBC1, HSPA12B, TANC2, IL17REL, KDM8, APOBEC3C, RGPD6, INF2, SHROOM3, MOCS1, OPA3, ARHGEF11,
ARFGAP1, ECE1, NAT16, P2RX7, MSI2, FLYWCH1, TSC1, ZNF850, FAM167A, JAM3, LINC03040, IVL

Gene list: hsa-miR-3621
